Organism: Macaca mulatta
Source: Gene Ontology annotations
Aspect: biological process
Further genes annotated only to more specific terms: 506
Evidence codes: IBA biological aspect of ancestor; IEA electronic annotation

Genes annotated directly (1):
- TM7SF3 (transmembrane 7 superfamily member 3): involved in, IBA; IEA

Genes annotated directly: involved in, IEA (12):
- ATG5 (autophagy related 5)
- CCND2 (cyclin D2)
- DNAJA3 (DnaJ heat shock protein family (Hsp40) member A3)
- DPP8 (dipeptidyl peptidase 8)
- DPP9 (dipeptidyl peptidase 9)
- KANK2 (KN motif and ankyrin repeat domains 2)
- MECOM (MDS1 and EVI1 complex locus)
- NUP62 (nucleoporin 62)
- PEPD (peptidase D)
- POU4F1 (POU class 4 homeobox 1)
- WFS1 (wolframin ER transmembrane glycoprotein)
- XPNPEP1 (X-prolyl aminopeptidase 1)

GO term: negative regulation of programmed cell death
Any process that stops, prevents, or reduces the frequency, rate or extent of programmed cell death, cell death resulting from activation of endogenous cellular processes.
Identifier: GO:0043069
Synonyms: down regulation of programmed cell death; down-regulation of programmed cell death; downregulation of programmed cell death
Parent terms: is a regulation of programmed cell death; is a negative regulation of cellular process
Regulates: negatively regulates programmed cell death
Child terms with annotated genes: negative regulation of apoptotic process (488); negative regulation of programmed necrotic cell death (12); negative regulation of ferroptosis (16); negative regulation of hydrogen peroxide-mediated programmed cell death (6); negative regulation of autophagic cell death (2); negative regulation of cornification (1)
